Gene list: ATR signaling
Species: Homo sapiens
Database: Harmonizome dataset WikiPathways Pathways 2024
Link: https://www.wikipathways.org/pathways/WP3875.html
Set type: pathway
Association: protein-pathway associations from curated pathways
Measurement: association by literature curation

Genes (11):
HUS1, CHEK1, RAD9B, TOPBP1, ATR, RAD1, RPA1, ATRIP, RAD9A, RPA2, RPA3
